# RPS11 K562

Organism: Homo sapiens
Source: ENCODE eCLIP, as collected in the RBP Gene Set Collection v1.0
Content: genes whose RNA carries reproducible eCLIP peaks of the protein in the named cell line

Bound RNAs (22):
5S_rRNA, C22orf39, DHFR, EDA, EIF2AK2, FAM13B-AS1, FAM234B, FLVCR2, FZD3, HIRA, MIR142HG, MIR17HG, PGK1, PSME4, RNA5SP141, RNA5SP259, RNA5SP370, RNA5SP387, RNA5SP389, RNA5SP481, RNU6-9, TIMP4
